# Poor wound healing

Organism: Homo sapiens
Source: Human Phenotype Ontology gene annotations

A reduced ability to heal cutaneous wounds.

Genes with this phenotype in their diseases (53):
- CD46 (CD46 molecule): HELLP syndrome (ORPHA:244242, occasional)
- COL5A2 (collagen type V alpha 2 chain): Classical Ehlers-Danlos syndrome (ORPHA:287, frequent)
- NR3C1 (nuclear receptor subfamily 3 group C member 1): Cushing disease (ORPHA:96253, frequent)
- TNXB (tenascin XB): Classical-like Ehlers-Danlos syndrome type 1 (ORPHA:230839, frequent)
- F13A1 (coagulation factor XIII A chain): Congenital factor XIII deficiency (ORPHA:331, occasional)
- SPTLC1 (serine palmitoyltransferase long chain base subunit 1): Hereditary sensory and autonomic neuropathy type 1 (ORPHA:36386, frequent)
- ZEB2 (zinc finger E-box binding homeobox 2): Large/giant congenital melanocytic nevus (ORPHA:626, frequent)
- RAC2 (Rac family small GTPase 2): neutrophil immunodeficiency syndrome (OMIM:608203, 1/1); Infantile LAD-like disease due to RAC2 deficiency (ORPHA:183707, very frequent)
- ARPC5 (actin related protein 2/3 complex subunit 5): immunodeficiency 113 with autoimmunity and autoinflammation (OMIM:620565, 2/2)
- ITGB2 (integrin subunit beta 2): leukocyte adhesion deficiency 1 (OMIM:116920)
- COL1A2 (collagen type I alpha 2 chain): Cardiac-valvular Ehlers-Danlos syndrome (ORPHA:230851, frequent); combined osteogenesis imperfecta and Ehlers-Danlos syndrome 2 (OMIM:619120, 2/5)
- CFH (complement factor H): HELLP syndrome (ORPHA:244242, occasional)
- BRAF (B-Raf proto-oncogene, serine/threonine kinase): Large/giant congenital melanocytic nevus (ORPHA:626, frequent); Cushing disease (ORPHA:96253, frequent)
- GJA1 (gap junction protein alpha 1): Autosomal dominant palmoplantar keratoderma and congenital alopecia (ORPHA:1010, occasional)
- DSE (dermatan sulfate epimerase): Ehlers-Danlos syndrome, musculocontractural type 2 (OMIM:615539, 1/1)
- SPTLC2 (serine palmitoyltransferase long chain base subunit 2): Hereditary sensory and autonomic neuropathy type 1 (ORPHA:36386, frequent)
- NRAS (NRAS proto-oncogene, GTPase): Large/giant congenital melanocytic nevus (ORPHA:626, frequent)
- LMNA (lamin A/C): dilated cardiomyopathy-hypergonadotropic hypogonadism syndrome (OMIM:212112, 1/1)
- SOX5 (SRY-box transcription factor 5): Large/giant congenital melanocytic nevus (ORPHA:626, frequent)
- DDR2 (discoidin domain receptor tyrosine kinase 2): warburg-cinotti syndrome (OMIM:618175)
- COL1A1 (collagen type I alpha 1 chain): combined osteogenesis imperfecta and Ehlers-Danlos syndrome 1 (OMIM:619115, 2/2); Classical Ehlers-Danlos syndrome (ORPHA:287, frequent); Ehlers-Danlos syndrome, arthrochalasia type (OMIM:130060)
- PRDM5 (PR/SET domain 5): Brittle cornea syndrome (ORPHA:90354, occasional)
- ATRX (ATRX chromatin remodeler): Cushing disease (ORPHA:96253, frequent)
- NTRK1 (neurotrophic receptor tyrosine kinase 1): Hereditary sensory and autonomic neuropathy type 5 (ORPHA:64752, frequent); hereditary sensory and autonomic neuropathy type 4 (OMIM:256800)
- USP8 (ubiquitin specific peptidase 8): Cushing disease (ORPHA:96253, frequent); ACTH-secreting pituitary adenoma (OMIM:219090)
- SERPINE1 (serpin family E member 1): Congenital plasminogen activator inhibitor type 1 deficiency (ORPHA:465, very rare)
- HELLPAR (HELLP associated long non-coding RNA): HELLP syndrome (ORPHA:244242, occasional)
- ZNF469 (zinc finger protein 469): Brittle cornea syndrome (ORPHA:90354, occasional)
- DPP9 (dipeptidyl peptidase 9): hatipoglu immunodeficiency syndrome (OMIM:620331, 1/4)
- SEC61A1 (SEC61 translocon subunit alpha 1): severe congenital neutropenia 11 (OMIM:620674, 1/1)
- ATL3 (atlastin GTPase 3): Hereditary sensory and autonomic neuropathy type 1 (ORPHA:36386, frequent)
- CEP104 (centrosomal protein 104): autosomal recessive intellectual developmental disorder 77 (OMIM:619988, 1/4)
- PLOD1 (procollagen-lysine,2-oxoglutarate 5-dioxygenase 1): Ehlers-Danlos syndrome, kyphoscoliotic type 1 (OMIM:225400, 3/16); Kyphoscoliotic Ehlers-Danlos syndrome due to lysyl hydroxylase 1 deficiency (ORPHA:1900, occasional)
- ALK (ALK receptor tyrosine kinase): Large/giant congenital melanocytic nevus (ORPHA:626, frequent)
- AIP (AHR interacting HSP90 co-chaperone): ACTH-secreting pituitary adenoma (OMIM:219090)
- USP48 (ubiquitin specific peptidase 48): Cushing disease (ORPHA:96253, frequent)
- PORCN (porcupine O-acyltransferase): Focal dermal hypoplasia (ORPHA:2092, occasional)
- ATL1 (atlastin GTPase 1): Hereditary sensory and autonomic neuropathy type 1 (ORPHA:36386, frequent)
- TP53 (tumor protein p53): Cushing disease (ORPHA:96253, frequent)
- BGN (biglycan): Meester-Loeys syndrome (OMIM:300989, 1/5)
- COL12A1 (collagen type XII alpha 1 chain): Myopathic Ehlers-Danlos syndrome (ORPHA:536516, occasional)
- CDH23 (cadherin related 23): Cushing disease (ORPHA:96253, frequent)
- COL5A1 (collagen type V alpha 1 chain): Ehlers-Danlos syndrome, classic type, 1 (OMIM:130000); Classical Ehlers-Danlos syndrome (ORPHA:287, frequent)
- RAF1 (Raf-1 proto-oncogene, serine/threonine kinase): Large/giant congenital melanocytic nevus (ORPHA:626, frequent)
- C1R (complement C1r): Ehlers-Danlos syndrome, periodontal type 1 (OMIM:130080); Periodontal Ehlers-Danlos syndrome (ORPHA:75392, frequent)
- SCN11A (sodium voltage-gated channel alpha subunit 11): hereditary sensory and autonomic neuropathy type 7 (OMIM:615548, 2/2)
- CFI (complement factor I): HELLP syndrome (ORPHA:244242, occasional)
- F8 (coagulation factor VIII): Severe hemophilia A (ORPHA:169802, frequent)
- AEBP1 (AE binding protein 1): Ehlers-Danlos syndrome, classic-like, 2 (OMIM:618000, 7/7)
- C1S (complement C1s): Periodontal Ehlers-Danlos syndrome (ORPHA:75392, frequent)
- NGF (nerve growth factor): Hereditary sensory and autonomic neuropathy type 5 (ORPHA:64752, frequent)
- F13B (coagulation factor XIII B chain): Congenital factor XIII deficiency (ORPHA:331, occasional)
- ADAMTS2 (ADAM metallopeptidase with thrombospondin type 1 motif 2): Ehlers-Danlos syndrome, dermatosparaxis type (OMIM:225410, 4/5)

Genes in whose patients this phenotype was looked for and not seen (4):
- ELN (elastin): cutis laxa, autosomal dominant 1 (OMIM:123700, 0/2)
- EMILIN1 (elastin microfibril interfacer 1): arterial tortuosity-bone fragility syndrome (OMIM:620908, 0/4)
- FBLN5 (fibulin 5): cutis laxa, autosomal recessive, type 1A (OMIM:219100, 0/2)
- TNXB : Ehlers-Danlos syndrome due to tenascin-X deficiency (OMIM:606408, 0/8)

Identifier: HP:0001058
Parent terms: is a Generalized abnormality of skin
